Organism: Homo sapiens
Source: Enrichr library Rummagene signatures
Set type: gene sets mined from supplementary tables of open-access papers
Resource: https://rummagene.com/

Labelled down (21):
- A1BG (alpha-1-B glycoprotein)
- APOA2 (apolipoprotein A2)
- AZGP1 (alpha-2-glycoprotein 1, zinc-binding)
- BCHE (butyrylcholinesterase)
- C1S (complement C1s)
- C8A (complement C8 alpha chain)
- CP (ceruloplasmin)
- ECM1 (extracellular matrix protein 1)
- F11 (coagulation factor XI)
- F12 (coagulation factor XII)
- FBLN1 (fibulin 1)
- FN1 (fibronectin 1)
- HRG (histidine rich glycoprotein)
- KLKB1 (kallikrein B1)
- PROC (protein C, inactivator of coagulation factors Va and VIIIa)
- SERPINA10 (serpin family A member 10)
- SERPINA5 (serpin family A member 5)
- SERPINA7 (serpin family A member 7)
- SERPING1 (serpin family G member 1)
- TF (transferrin)
- VTN (vitronectin)

Set: PMC7483484-Table 4.Xlsx-String Interactions Down unfilt-Unnamed 1
Study: PMC7483484
